Organism: Mus musculus
Source: Gene Ontology annotations
Aspect: biological process
Evidence codes: IBA biological aspect of ancestor; IDA direct assay; IEA electronic annotation; IMP mutant phenotype; ISO sequence orthology

Genes annotated directly (7):
- Ext1 (exostosin glycosyltransferase 1): involved in, IEA; ISO
- Ext2 (exostosin glycosyltransferase 2): involved in, IEA; ISO
- Fut9 (fucosyltransferase 9): involved in, IMP PMID:15121843
- Has1 (hyaluronan synthase 1): involved in, IDA PMID:10455188; IBA
- Has2 (hyaluronan synthase 2): involved in, IDA PMID:10455188; IBA
- Has3 (hyaluronan synthase 3): involved in, IDA PMID:10455188; IBA
- Ndst1 (N-deacetylase/N-sulfotransferase (heparan glucosaminyl) 1): acts upstream of or within, IMP PMID:10852901

Further genes annotated to more specific terms (17):
Acadm, Agl, Akt1, Epm2a, Gbe1, Gck, Gyg1, Gys1, Gys2, Nhlrc1, Nr1d1, Per2, Pgm1, Pgm2, Ppp1r3c, Ptges3, Ugp2

GO term: polysaccharide biosynthetic process
The chemical reactions and pathways resulting in the formation of a polysaccharide, a polymer of many (typically more than 10) monosaccharide residues linked glycosidically.
Identifier: GO:0000271
Synonyms: glycan biosynthesis; glycan biosynthetic process; polysaccharide anabolism; polysaccharide biosynthesis; polysaccharide formation; polysaccharide synthesis
Parent terms: is a polysaccharide metabolic process; is a macromolecule biosynthetic process; is a carbohydrate biosynthetic process
Child terms with annotated genes: glucan biosynthetic process (17)
